RPA1
Homo sapiens, miEAA, miRTarBase mature

microRNAs (16):
- hsa-let-7e-5p
- hsa-miR-1301-3p
- hsa-miR-133a-5p
- hsa-miR-138-5p
- hsa-miR-139-3p
- hsa-miR-145-5p
- hsa-miR-29b-1-5p
- hsa-miR-29b-2-5p
- hsa-miR-30a-5p
- hsa-miR-31-5p
- hsa-miR-339-5p
- hsa-miR-5091
- hsa-miR-5092
- hsa-miR-6131
- hsa-miR-615-3p
- hsa-miR-6863
